Gene set: DEL
Species: Homo sapiens
Database: Harmonizome dataset DepMap CRISPR Gene Dependency
Link: https://depmap.org/portal/cell_line/ACH-000233
Set type: cell line
Association: gene-cell line associations by sensitivity of cell line to gene knockdown
Measurement: relative cell proliferation

Genes (513):
FBXO8, TRIM11, BATF3, PPP4R4, RUFY1, GPR137B, EGLN3, SIPA1L2, RORC, CDK18, PTPN2, CNIH1, OR14A16, RAB24, SBNO2, AGT, OR2T29, SNX33, PDE4D, S1PR1, IKZF1, FAR1, ADSS1, SEC24A, KCNH2,
MTMR9, SPRED2, GALNT2, SEC14L1, NUDT5, ILKAP, STAT3, AGPS, RAD54L, FAM228A, SELENOM, FAM53C, ACTA1, TMEM94, PGBD2, BEGAIN, SEC23IP, NENF, NF1, TBC1D20, GPR132, LANCL3, SIAH2, MTMR6, CDKN2AIP,
ZDHHC17, TRAPPC12, TRIM65, GCSAML, IRX6, TNRC6B, ABCB8, JMJD8, ACSL1, PHYKPL, ZNF22, NTPCR, OR2T27, WRNIP1, MICB, RAB40C, CHD7, SLCO4A1, YWHAQ, SP110, BTG1, IWS1, CDK5, ELOVL1, FOSL2,
STAG1, ESPNL, HPS1, RBM7, RNPEP, NUDCD1, OR2G3, CYP46A1, MYOM2, CALCB, VSIG10, ZNF506, AQP5, GPR142, SIRPG, CYP21A2, WIPI2, TMEM82, AIF1, OR2M7, ZNF200, KLF10, H2BC14, ATG12, RUNX2,
IRF4, FOXRED2, PEDS1, SIGLEC7, GMIP, OR10G3, CWF19L1, CLEC18B, BTBD17, SPATA24, CSTB, DNAJB1, ANKRD54, OR2C3, CNNM2, WWC1, RNF138, PDX1, PACRG, PLCB2, ATG7, NAT8, HUS1B, LRRC75B, CCRL2,
PSMC3IP, HOXB7, RNF6, CHRFAM7A, OR7G3, C1QC, SPINK7, ATAD3C, UROS, USP34, COG5, STK17B, KREMEN2, CCNT1, RAB18, N4BP3, PYGO2, ZNF225, SAMD11, CYP2A13, RAB1A, PRXL2A, PTPN1, CPE, BAG6,
LDLR, WFDC5, BHLHE23, CEP72, DEAF1, PIP4K2C, RNF130, CDHR2, BOD1, CATSPER2, PEX5, MRGPRX3, OR2B11, SLC25A1, RASGEF1A, CDPF1, ATXN7L3B, GIGYF2, PLOD2, COQ10B, METTL23, KCTD5, JPT1, MORN4, GLS,
IRF6, TIMP1, UBE4B, OR4D5, GOLGA2, PSMB8, ZW10, MAML1, MAGT1, DLG4, MRNIP, PKN3, TARBP1, SFR1, KLK5, TMEM50A, ITPR1, ZBTB42, C12orf57, CTDSPL2, GOSR1, C1QTNF1, ATG2A, H2BC26, ACSL4,
TNFRSF12A, CR1L, TMEM81, CHAC1, NID1, OTOG, HNRNPF, PLA2G4B, HINT2, TAOK3, ARV1, OTOP3, VASH1, CYTH1, YOD1, SOX12, RABEPK, TMEM161A, MSL2, HLTF, XTBD1, RASA2, SLC25A42, PCDHA4, UGT3A1,
MTA1, EIF4E1B, CLUH, SERHL2, SLC38A5, BRIP1, FBXL14, OR10H5, SOS1, YWHAG, PSG11, FRG1, LPGAT1, LRIT1, RAB26, STUB1, ATG9A, OR2L5, SLC2A2, LCE3D, SURF4, RAB3GAP1, AQP2, CTNNBIP1, TAF4,
TIAL1, CGN, CDA, MED15, NONO, PTPN18, SPHK1, DUSP7, DDX43, OR2T35, ZNF699, GOLGA1, ETV6, OR4D2, GATD3, PAEP, RB1CC1, YIPF5, TMED7, PWWP2A, S100A12, CNOT11, CERK, OR2T5, FUBP1,
NEURL1B, PSG2, ZNF239, PPCDC, SIGLEC9, PPP2R2C, MYB, ESYT3, ZNF124, SLC20A1, OR13D1, GARIN4, OR2J3, KLHL30, OR13A1, IER3IP1, CLEC4G, OR2V2, POLDIP3, GALNT13, PPP2R5C, ANKRD52, TRIP10, SLC25A48, KMT2C,
HTRA2, PDIA4, KHDC1, OAZ1, CCND3, SSX3, FANCI, JUNB, CBFB, UNC5A, GOLGA5, OR1N1, SSBP4, RCOR1, SLC25A29, HOXC10, CLDN16, SH3BP5L, ATF3, ENPP7, ANKRD22, ZNF672, DUSP10, CRMP1, ATF5,
FOXRED1, KIF7, IL10, VCPKMT, OR2T2, CCDC6, CAPRIN1, LZTS3, C2orf42, ANXA8L1, TEKT4, RNF5, ATP1B3, RNF31, DERL2, KCNIP1, ACOXL, YPEL1, PEX7, CBY3, SEL1L3, GTSE1, BCL7C, LMTK2, LRRC15,
GALNT16, IQCF1, GLCCI1, PCDHAC2, CHFR, BCL2A1, CIMIP2C, H4C1, TRIR, PTK6, TRIM8, EPB42, POPDC1, MBD6, ZWILCH, RAB21, YTHDF2, EBF4, OR7G2, COG7, OGA, CIP2A, PNPLA5, GOT2, PDYN,
LTC4S, PRKAR1A, IPMK, FASN, CERS2, PEX2, WBP4, BLM, IL3, CPOX, MICALL1, TATDN3, GPR20, MPV17L2, MTCH2, MAP4K4, HMCN1, SLC20A2, POM121L2, WSB2, GIPC1, FLVCR1, NMNAT1, POLE3, YME1L1,
TIMM8A, KLHL11, ACACA, NCKAP1L, C1orf74, PHF8, KBTBD12, TBC1D28, DDX39A, MPHOSPH8, CABLES2, PHF23, TMEM240, PICALM, POFUT2, UPF3B, FLNC, PTAR1, BRK1, ME2, NXN, CERS4, PEF1, CYB5B, TMEM184C,
EIF2AK2, IGF2, CA1, PSD, H2BC3, ZFP36L1, TRIM41, RASGEF1C, ATP13A1, UBE2J1, DYRK1B, IFT172, H2AC25, AK2, SPEN, EPC1, ZC3H6, PRR19, NEMP1, DHDH, SPATA22, SEMA4G, ABHD12B, CDIN1, IL15RA,
SIMC1, TMSB4X, MBD2, PET117, NMS, DRG1, PTPRA, EPAS1, STKLD1, LZTR1, CHKA, EPHA2, BICRAL, EIF5AL1, IER5, PRAMEF1, SGSH, MZB1, AGO3, ZFP57, SREK1IP1, PCBP3, MON2, RAD51B, EMSY,
GBX1, NAB2, PTPRZ1, UBE2G2, GAS6, RSRP1, PICK1, TMEM230, CYTIP, INPP5K, EOMES, SH3YL1, RNF26, CEP152, PRCD, ARSI, POGLUT2, NKX2-5, CLU, CFAP44, TEPSIN, ARHGEF16, GPR88, OBSCN, REM1,
CXCL12, MBTD1, SMIM7, FABP1, HEATR3, IDH3B, COG6, NT5C, UBL4A, DCPS, CYSRT1, ELOF1, ELAVL1
